# pharyngeal lumen

Organism: Caenorhabditis elegans
Source: Alliance of Genome Resources curated wild-type expression

the space in the center of pharynx which allows the passage of food.

Genes expressed here (3):
- dgk-3 (putative diacylglycerol kinase 3): (Nematoda Life Stage, in situ reporter) PMID:7581455
- abf-1 (Antibacterial factor-related peptide 1): (Nematoda Life Stage, in situ reporter) PMID:17526726
- vab-10 (Calponin-homology (CH) domain-containing protein;GAR domain-containing protein;Microtubule-actin cross-linking factor 1;Nesprin-1;Spectrin beta chain): (Nematoda Life Stage, immunohistochemistry) PMID:12756232

Identifier: WBbt:0005790
Parent terms: is a extracellular component; part of pharynx
